GO0005657 replication fork
Mus musculus, miEAA, miRWalk GO mature

microRNAs (9):
mmu-miR-297a-5p, mmu-miR-148a-3p, mmu-miR-195a-5p, mmu-miR-9-5p, mmu-miR-340-5p, mmu-miR-541-5p, mmu-miR-24-3p, mmu-miR-223-3p, mmu-miR-124-3p
